cytolysis in another organism
Rattus norvegicus, Gene Ontology annotations

The killing by an organism of a cell in another organism by means of the rupture of cell membranes and the loss of cytoplasm.

Identifier: GO:0051715
Synonyms: cytolysis in other organism; cytolysis of cells of another organism
Parent terms: is a cytolysis; is a killing of cells of another organism
Aspect: biological process
Evidence codes: IEA electronic annotation; ISO sequence orthology; ISS sequence or structural similarity

Genes annotated directly (5):
- Gbp1 (guanylate binding protein 1): involved in, ISO
- Gbp2 (guanylate binding protein 2): involved in, ISS; ISO
- Gbp4 (guanylate binding protein 4): involved in, IEA; ISO
- Gbp5 (guanylate binding protein 5): involved in, IEA; ISO
- Gbp7 (guanylate binding protein 7): involved in, IEA; ISO
